# apolipoprotein A-I-mediated signaling pathway

Organism: Canis lupus familiaris
Source: Gene Ontology annotations
Aspect: biological process
Evidence codes: IEA electronic annotation

The series of molecular signals initiated by apolipoprotein A-I binding to its receptor on the surface of a target cell, and ending with the regulation of a downstream cellular process, e.g. transcription.

Genes annotated directly (3):
- ITGAV (integrin subunit alpha V): involved in, IEA
- ABCA7 (ATP binding cassette subfamily A member 7): involved in, IEA
- ABCA1 (ATP binding cassette subfamily A member 1): involved in, IEA

Identifier: GO:0038027
Synonyms: apolipoprotein A-I-mediated signalling pathway
Parent terms: is a cell surface receptor signaling pathway
